Gene set: lysosome morphology variant WBPhenotype:0002097
Species: Caenorhabditis elegans
Database: WormEnrichr library Phenotypes WormBase 2018
Set type: genes associated with a phenotype

Genes (16):
F08F8.10, F08F8.7, ykt-6, sorf-1, tat-5, sorf-2, syx-6, algn-11, pfut-1, eco-1, cpl-1, arl-8, F08F8.9, icd-1, gos-28, use-1
